Organism: Homo sapiens
Source: miEAA, NPInter precursor

microRNAs (4):
hsa-mir-122 hsa-mir-6807 hsa-mir-320a hsa-mir-32

microRNA set: AC016747.3
